Organism: Homo sapiens
Source: Enrichr library DepMap WG CRISPR Screens Sanger CellLines 2019
Set type: genes whose CRISPR knockout reduces the fitness of a cancer cell line
Resource: https://depmap.org/

Genes (750):
A1BG, AARS2, ABCA10, ABHD17A, ABHD17B, ACAD9, ACAP3, ACIN1, ACSM1, ACTB, ACTR1A, ACTR8, ADAT3, AGAP6, AGBL3, AIFM1, AIRIM, AK2, AK4, AKAP13, AKAP3, AKR1D1, ALDH8A1, ALG10, ALG13,
ALKBH3, ANKMY2, ANKRD52, ANLN, ANO3, ANXA8L1, AP1M2, AP1S2, APC, ARHGAP11A, ARID2, ARL15, ARPC3, ASCC3, ASIC1, ATL2, ATP23, ATP5F1B, ATP5F1C, ATP5MC1, ATP5PB, ATP5PD, ATP5PO, AURKAIP1, AVPR1A,
BAK1, BARD1, BCL2L12, BEX3, BLTP2, BLVRB, BOLA3, BPTF, BRCA1, BRD2, BRD8, BRPF1, BTF3, BUD13, C19orf53, C1D, C22orf46P, C4orf46, C5orf15, CACNG6, CADM4, CBFB, CCAR1, CCDC107, CCDC43,
CCNB1, CCNL1, CCNT1, CD3D, CD52, CDCA5, CDIN1, CDIPT, CDK12, CDK2, CEACAM8, CELSR2, CENATAC, CENPT, CEP55, CFAP97, CHCHD1, CHD1, CHD8, CHORDC1, CIRSR, CLCC1, CMC1, CMTR1, CNGA1,
CNOT1, CNOT10, COG1, COG3, COG4, COL7A1, COP1, COX18, COX19, COX20, COX4I1, COX6A1, COX6B1, COXFA4, CPD, CSTF1, CTAG1B, CTC1, CTDNEP1, CTU1, CTU2, CXCL11, CXXC1, DCAF8L1, DCLRE1B,
DCP2, DCTN1, DCTN4, DDA1, DDI2, DDX11, DDX28, DDX50, DDX51, DEFB105B, DEFB108B, DGLUCY, DHPS, DHX30, DHX33, DIAPH3, DICER1, DIPK2B, DIS3, DMXL1, DNAAF10, DNAJB6, DNLZ, DNM1L, DNMT1,
DOHH, DPAGT1, DPH1, DPH2, DPY30, DRD5, DROSHA, DYNLT1, DYRK1A, E2F3, E4F1, EAF1, EAPP, EBPL, EDC4, EEF2KMT, EEFSEC, EHMT2, EIF1AY, EIF2B1, EIF4B, EIF4G1, ELF2, ELL3, ELOF1,
ELP2, ELP5, ELP6, EMC3, ENDOG, EP400, ERI1, ESPN, EXOC1, EXOC5, EXOC7, EXTL3, FAM133B, FAM204A, FAM222B, FAM50A, FAM91A1, FBLIM1, FBXL16, FBXO42, FCGBP, FCGR3A, FDXR, FECH, FEN1,
FERMT2, FES, FIS1, FLII, FMC1-LUC7L2, FNBP4, FNTB, FOXN3, FTSJ3, FUBP1, FXN, GABARAP, GABPB1, GADD45GIP1, GAGE12H, GALNTL5, GAPDH, GAR1, GATAD2A, GATB, GEMIN2, GET1, GFER, GFM1, GJA1,
GLRX3, GLRX5, GNB1L, GNG11, GOLT1B, GOT2, GPR34, GPR61, GSTA5, GTF2H3, GTF2IRD2, GTF2IRD2B, GTF3C3, GTF3C4, GTF3C5, H2AB3, H2AC12, H2AC4, H2AC7, H3C1, H3C11, H3C15, H3C8, H4C11, H4C12,
H4C2, HAL, HAPLN2, HAS2, HEATR3, HEMK2, HEPN1, HIGD2A, HIKESHI, HMGB3, HNRNPA1L2, HNRNPA2B1, HNRNPM, HORMAD2, HOXA6, HRK, HSCB, HSF1, HSPE1-MOB4, HUS1, ICE2, IFNL2, IGLON5, IL6ST, IL9R,
ILK, INHBE, INO80B, INTS10, INTS12, INTS13, INTS15, INTS5, IPO7, ISCA1, ISCA2, ISYNA1, ITGAV, ITM2B, JMJD8, JUN, KANSL1, KAT2A, KAT5, KAT7, KCNC1, KDM2A, KDM8, KIF20A, KIFC1,
KLHL7, KMT2A, KRTAP12-4, KRTAP21-2, KRTAP4-6, KRTAP4-8, KRTAP5-3, KRTAP5-5, KRTAP5-8, KRTAP9-6, KTI12, KXD1, LAGE3, LARP4, LCA5L, LCE2B, LCE3D, LCE5A, LCMT1, LENG8, LGALS9C, LGSN, LIFR, LIG4, LIMS1,
LIMS4, LIN7C, LLPH, LMNA, LMNB1, LPCAT3, LRPPRC, LRRK2, LSM10, MAPKAP1, MARS2, MAST1, MATR3, MBTPS1, MBTPS2, MCL1, MCMBP, MCPH1, MCTS1, MED16, MED19, MED26, MED8, MEF2B, MEIS2,
MEIS3, MET, METAP1, METTL15, METTL17, METTL9, MIS18A, MIS18BP1, MIX23, MLST8, MMGT1, MMS19, MOCS3, MPHOSPH6, MPHOSPH8, MPRIP, MRE11, MRGBP, MRPL1, MRPL16, MRPL17, MRPL18, MRPL20, MRPL27, MRPL32,
MRPL35, MRPL37, MRPL38, MRPL4, MRPL40, MRPL41, MRPL43, MRPL44, MRPL45, MRPL47, MRPL49, MRPL50, MRPL53, MRPL54, MRPL55, MRPL57, MRPL58, MRPS16, MRPS17, MRPS18A, MRPS18C, MRPS22, MRPS23, MRPS24, MRPS25,
MRPS34, MRPS35, MRPS5, MSANTD4, MSH2, MSTO1, MT1B, MT1HL1, MTAP, MTERF3, MTFMT, MTIF2, MTPAP, MTRF1L, MYBL2, MYL12A, NAA25, NACA, NAE1, NANP, NARS2, NASP, NBAS, NDC1, NDOR1,
NDUFA11, NDUFA13, NDUFA2, NDUFA8, NDUFA9, NDUFAB1, NDUFAF4, NDUFAF5, NDUFAF6, NDUFB4, NDUFB7, NDUFC2, NDUFS1, NDUFS2, NDUFS5, NDUFS8, NELFA, NELFE, NFE2L1, NFE2L3, NFYB, NGLY1, NHLRC2, NOC3L, NOC4L,
NOLC1, NOMO2, NOP2, NOP53, NOP9, NPY1R, NR2C2AP, NSMCE3, NT5DC2, NUDT16L1, NUDT17, NUMA1, NUP35, NXF2, NXT1, ODF1, ODR4, OIP5, OLA1, OLFML1, ORC3, ORC5, ORM1, OSBP, OTUD1,
OXA1L, PA2G4, PAPOLA, PARK7, PARL, PARP11, PARS2, PCDHB2, PDCD6IP, PDIA4, PDSS1, PFDN5, PFN1, PGAM1, PGAP6, PGC, PGK1, PHC1, PHF21A, PI4KA, PIGK, PIGY, PIK3C3, PIK3CA, PIK3R1,
PIP, PITRM1, PLA2G7, PLEKHM1, PLG, PNISR, PNKP, POLE3, POLR1D, POLR1E, POLR1G, POT1, POU5F1, PPAT, PPP1CA, PPP4R3A, PPRC1, PQBP1, PRAC1, PRAMEF11, PRAMEF22, PRDX3, PRKAR1A, PRP4K, PRRC2C,
PSG2, PSG5, PSG6, PSMD8, PSMF1, PTBP1, PTK2, PTPA, PYURF, QRSL1, RAB14, RAB1A, RAB5A, RAD9A, RAP1A, RARS2, RB1CC1, RBM48, RBSN, RCC1L, RCOR2, REP15, RFC1, RFPL4A, RFPL4AL1,
RHOA, RHOT1, RICTOR, RILP, RMI1, RNF103-CHMP3, RNF123, RNF13, RNF168, RNF4, RNF40, RPN1, RPN2, RPP25L, RPRD1A, RPS19BP1, RRAGA, RRP36, RSRC2, RTCB, RTEL1, RTN4IP1, RTRAF, RUNX1, RUNX2,
RWDD4, SAFB, SANBR, SART1, SCAF11, SCAP, SCGB1C1, SCYL1, SEC61B, SEL1L, SEPSECS, SEPTIN2, SFSWAP, SFXN4, SGSM3, SHOC2, SHQ1, SIGLEC11, SINHCAF, SKA3, SKP2, SLC19A2, SLC25A33, SLC25A38, SLC30A9,
SLC6A17, SLIRP, SMIM3, SNAPIN, SNRPA, SNRPC, SNX6, SOD2, SOS1, SPAG5, SPANXA2, SPATS1, SPINK14, SPMIP10, SRF, SRP14, SRP72, SRPRB, SRSF6, SSX1, SSX3, SSX5, ST6GALNAC5, STAT3, STN1,
SUCLA2, SUGT1, SUMO2, SURF6, SUZ12, SVBP, SYVN1, TAAR1, TACC3, TADA2A, TAF13, TAF2, TAF5, TAF8, TAMM41, TBCC, TBP, TCP11X2, TDG, TEFM, TELO2, TEN1, TFAM, TFAP4, TFB2M,
TFDP1, THAP12, THG1L, TIMCC, TIMM22, TIMM23, TIMM29, TIMM50, TIMMDC1, TLK2, TM2D2, TMCO6, TMEM167A, TMEM209, TMEM230, TMEM242, TMEM258, TMEM50B, TNPO1, TOE1, TOMM20, TPGS1, TPI1, TPRKB, TRA2B,
TRIM64B, TRIR, TRMT11, TRMT6, TSEN15, TSEN2, TSEN34, TSEN54, TTC4, TUBG2, TUFM, TXNRD1, UBA5, UBA6, UBE2D2, UBE2S, UBQLN4, UFC1, UPK3BL1, UQCRB, UQCRH, UQCRQ, UROD, USE1, USP1,
USP33, UTP23, VCF2, VEZF1, VEZT, VHL, VPS16, VPS29, VPS50, VPS72, WAC, WARS2, WDR24, WDR46, WDR55, WDR74, WDR83, XPO5, XPOT, XRCC2, XRN1, XYLT2, YARS2, YEATS2, YEATS4,
YIPF5, YPEL5, YWHAZ, YY1, ZC3H10, ZC3H13, ZMAT2, ZNF143, ZNF236, ZNF320, ZNF382, ZNF468, ZNF486, ZNF559, ZNF574, ZNF593, ZNF622, ZNF630, ZNF705D, ZNF705G, ZNF730, ZNF98, ZNHIT3, ZRSR2, ZZZ3

Gene set: GI-1
